# secretory columnal luminar epithelial cell differentiation involved in prostate glandular acinus development (GO:0060528)

Organism: Mus musculus
Source: miEAA, GO Annotations indirect mature

microRNAs (10):
mmu-miR-139-5p, mmu-miR-146a-3p, mmu-miR-146a-5p, mmu-miR-146b-5p, mmu-miR-3065-5p, mmu-miR-34a-3p, mmu-miR-34a-5p, mmu-miR-34c-5p, mmu-miR-380-3p, mmu-miR-7b-5p
